Organism: Homo sapiens
Source: ChEA3, ReMap ChIP-seq library
Content: genes near the strongest ChIP-seq peaks of the factor, merged over experiments

Putative targets (1452):
AFP, IRF2BP2, SLC38A2, LINC02288, MALAT1, MIR21, RNU6-450P, LAMA5, IRF2BPL, MT-TG, MT-ND3, MT-CO3, MT-TR, MT-ATP6, MT-ND4L, MT-ATP8, MT-TK, MT-ND4, MT-CO2, MT-TD, MT-TS1, MT-CO1, MT-TY, MT-TC, MT-TN,
MT-TA, MT-TW, MT-TH, MT-TS2, MT-TL2, MT-ND5, MT-ND2, MT-TM, MT-TQ, MT-TI, MT-ND1, MT-TL1, LINC00184, MT-RNR2, MT-ND6, MT-TV, MT-TE, MT-CYB, SMAD7, MT-RNR1, MT-TF, MT-TT, MT-TP, H3C2, H2AC4,
ITGA3, LAMA5-AS1, HCG20, UBC, H4C2, TMSB4X, CXXC5-AS1, LINC02541, RN7SL353P, ALB, MIR5188, MIDN, CXXC5, TRAJ46, TRAJ45, TRAJ44, TRAJ47, TRAJ43, TRAJ42, DLGAP1-AS2, H3C4, TRAJ48, H2AC14, H2BC14, TRAJ41,
KLF6, H2AC7, TRAJ49, CIRBP, H2BC7, H3C10, TRAJ40, TRAJ50, TRAJ39, TRAJ38, TRAJ37, H4C11, TRAJ36, H2AC13, TRAJ52, TRAJ35, H2BC13, IER3, TRAJ34, H2BC3, H4C4, TRAJ33, H4C5, TRAJ32, H4C1,
NEAT1, IER3-AS1, TRAJ31, TRAJ53, FLOT1, BHLHE40-AS1, TRAJ54, H3C3, TRAJ30, GPR183, H3C1, BHLHE40, ATP5F1D, TRAJ29, H4C12, RNU6-645P, FGL1, TRAJ28, TRAJ27, IER5, GASAL1, CRIM1, TRAJ56, ID1, TRAJ26,
TRAJ25, TRAJ57, TRAJ24, MIR3193, TRAJ23, TRAJ58, DDIT4-AS1, CIRBP-AS1, TRAJ22, TRAF1, DLGAP1-AS1, RARA, MIR4505, TRAJ59, CDC42EP4, TRAJ21, CBARP, UPK2, LINC01354, TRAJ20, H1-1, RPS21, SOCS3, DDIT4, BCL9L,
TRAJ61, TRAJ19, RNU6-710P, TRAJ18, LINC01348, CDKN1A, SLAMF1, PHF19, TRAJ17, PANDAR, CASC19, MIR3619, ZFP36L1, H2BC15, RNU6-522P, H2BC8, JUN, JUN-DT, H2AC8, TRAJ16, H2AC15, MIR6827, HES1, MIR4492, ARHGAP18,
MIR23A, MIR27A, MIR24-2, TRAJ14, TANK, TRAJ13, MIR619, H4C8, TRAJ12, EEIG1, SCYL1, TRAJ11, ATXN1, FAM174C, TRAJ10, BMF-AS1, RN7SL688P, LINC02454, AMPD3, RN7SL236P, MIR661, EPHA2, TRAJ9, TRDV3, TNRC18,
EEF1A1, SH2B3, RARA-AS1, H2BC6, PCM1, TNS3, TRAJ7, LINC02205, NEK6, AKIRIN2, CD44, IER2, IL1R1, RNU6-927P, STX10, CLCF1, TRAJ6, ADM, H1-2, SNORA108, NEDD9, ABALON, TM4SF1, TM4SF1-AS1, MIR612,
MIR6090, TRAJ5, ZNF217, HS1BP3-IT1, MYEOV, LINC00592, LINC02874, RNU6-384P, EDN2, LINC02362, H3C6, TRAJ4, GPR15, GADD45B, MIR1293, TRAJ3, RNU6-1093P, LINC01629, ZNF608, TRAJ2, H2BC5, CCDC33, PGS1, TRAJ1, ARHGAP26-IT1,
CRIP2, MAP3K14, TRAC, AMOTL2, SERPINE1, MYH9, TTYH3, CSRNP1, H2AC6, H2BC4, S100A10, BMF, RN7SL108P, H1-4, MIR5684, NANOS3, BCL2L1, PMAIP1, SCEL, NDST1-AS1, NDST1, LINC02289, ID3, MIR3142HG, RN7SL215P,
LINC01132, LINC02332, LINC02004, JUNB, TRDC, CCN2, STRA6, BCL3, H2BC10, SYNJ2-IT1, FAM9C, SMAD3, MIR3142, PIM1, LIF-AS1, DHRS3, H3C8, TNFSF4, PCBP1-AS1, HEXB, ANXA1, HM13-AS1, LINC02363, MIR222HG, ANXA2,
SNTB1, AHNAK, ENC1, ACTB, CP, TGFBR2, ZFP36L2, CRIP1, HSPA1B, DDX47, LINC01126, ETV5, PTP4A1, RNU6-242P, PRR34, RNU6-740P, MIRLET7BHG, ADRA1B, PRR34-AS1, B4GALT1-AS1, SEMA3F-AS1, B4GALT1, CX3CL1, ERRFI1, PSD2-AS1,
IRF1, RHOF, RNA5SP362, NIBAN2, SHB, TNFAIP2, ANKRD1, LINC00677, DRC10, TPCN1, KRT7, RN7SKP239, MIR6076, RNU6-157P, NKIRAS1, TAGLN2, TPM1-AS, SEMA3F, CCL22, XBP1, LINC01089, DPP4, CCN1, HMGN4, SORL1,
CREB3L2, SETD1B, AKR1D1, RNA5SP443, RNU6-968P, RNU6-993P, TRDJ3, KRT15, NFKBIA, MIR6822, LINC01619, MRPS10, LINC01816, RN7SL619P, ALCAM, RN7SL121P, DUSP5, PPFIBP1, KRT19, NR1D2, SNHG32, TEDC1, ZMYND8, MKNK2, KRT80,
CISD3, RAB44, MIR378D2, RNU6-390P, TRABD2A, MYOF, RNA5SP440, TPM1, SNORD48, RNU6-560P, PLEC, BTG1, ADORA2A-AS1, CIITA, ADAM19, DDAH1, TMSB10, EGOT, RBMS3-AS3, DUSP22, UPB1, RN7SL734P, RNU1-88P, RN7SL820P, GSN-AS1,
SLC2A1-DT, ATP8B1, TWF2, CARINH, LINC01303, SLC2A1, NT5E, PDGFC, CCL20, CFLAR, MSC, RNU7-45P, RNU6-230P, TRIB1, E2F2, LINC02869, RNU6-958P, SH3RF1, SERTAD2, AGFG2, TRDJ2, RN7SL346P, PTP4A2, MIR6510, PKM,
RNU6-1238P, MIR8085, SNORD52, HEXIM1, GADD45A, LINC02038, H1-3, HSPA1A, CTSC, MALT1, PRDM1, PLAT, HEXIM2, MIR6747, HSPA1L, PPM1M, ARHGEF17, MIR4647, SYNPO, TNS4, SBF2, RDUR, HIVEP1, ASXL1, BCL6,
EFNA2, ADGRG1, SEPTIN9, DUSP6, CBX3, TNC, MIR146A, RN7SL28P, HSP90AB1, HNRNPA2B1, CLDND1, TLR9, MIR6881, PLXNB2, LINC01775, TRDJ4, BLK, MIR4726, SPRED2, RN7SL356P, H1-5, RNA5SP45, CUEDC1, MIR4758, H2AC16,
MIR5702, SLC35B2, RNU7-11P, ASB2, RNU4-90P, POLD4, TINAGL1, TIFA, POLR2L, TSPAN4, CD151, AMN1, RNU4ATAC15P, ALPK1, MIR3137, DEPP1, BOLA1, SNORA73B, H2AC21, H4C9, RGS1, LINC02324, CAPN2, H2AC20, TUBB,
MRPS23, LAMB3, G0S2, FNBP1, LMNA, KRT18, RNU6-1304P, DUSP1, H2BC21, SRSF10, MBNL1-AS1, PLEKHH3, AP2S1, KRT8, SNORA73A, LINC01447, SEMA4A, LINC00887, SEMA4B, LINC00899, RN7SL706P, H4C6, MIR4740, ARID3A, H3C11,
TMEM212, TAB2-AS1, MIR3925, RFTN1, RN7SL600P, H2AC11, SETD5, LINC02425, CCR9, NUAK2, LTBP2, H2BC11, LINC02015, RN7SL473P, THUMPD3-AS1, CCN5, MIR3128, H4C13, LAPTM4A, LIF, MIR6730, ITGB8, APOB, RPPH1-3P, MEX3A,
BAHCC1, RNU7-1, AHSG, PTPN6, ADAMTSL4-AS1, H2AC17, H3C12, LTBR, H2BC17, FAS, IL21R, BTBD2, LYST, LINC03040, HLA-DMA, ACTA2, BRD2, PRDX2, PLEKHA2, SNHG3, MIR548H2, TGM2, RCC1, C12orf57, H2BC12,
SLC16A5, MIR4659A, ZBTB7B, RN7SL36P, ZNRD2-DT, ZNRD2, JAG1, JADE2, H2AC12, IQCJ-SCHIP1-AS1, XXYLT1-AS2, MIR1204, EEF1G, PTPRC, RNA5SP89, NDUFS7, LINC02003, SMG9, CFAP45, FAM89B, MIR4259, ARID1A, MIR3143, BCAR1, LTBP3,
RNU6-497P, MYOZ3, PFN1, LINC01819, BFSP2-AS1, DDB2, KRT7-AS, SUB1, PVT1, H1-6, ENO3, PCBP1, RPS14, CCND1, ADGRG6, BORCS6, ANKRD33B, MCL1, MDC1, CDC42EP1, CRACR2B, BCL2L10, HES2, ESPN, RNU5E-4P,
RN7SL277P, MIR4669, NR1D1, H4C7, H2BC9, NRP1, TCIM, H3C7, RN7SL416P, UQCRHL, HSPB1, KLF9, LAMB1, RN7SL30P, TMEM123, ZMIZ1, MIR4280, LSM2, EVA1A, PPP1R13L, POLR1G, TRDJ1, TRAF4, FNDC3B, KRT86,
AHDC1, MIR200CHG, CNTNAP1, EHBP1L1, MIR623, SCNN1A, KCNK15, MDS2, MIR1208, FGD6, KCNK15-AS1, RHOH, RNU6-236P, ISLR, PPM1D, MIR200C, KIAA2013, ETS2, RNU5E-1, VEZT, NCOA7-AS1, RNU6-10P, AFDN, UBTF, FSCN1,
SDC4, RNU6-563P, LENEP, AFDN-DT, CAV1, MIR141, MIR4252, RN7SL237P, MIR4513, NECAB3, EXOSC9, MIR222, SMG6-IT1, TRPV2, CD274, LINC00572, NCOA7, TRDD3, RN7SKP52, ZMIZ1-AS1, MIRLET7A3, MSL1, MIR554, SLC6A6, PCGF2,
TXNIP, CSK, CCDC117, GPR55, LINC02915, HSD11B1, H4C3, SNHG29, MIR1288, LRP11, GRAMD2A, ABCC2, MIR92A1, MIR19B1, MIR20A, MIR19A, CHKA, AGBL5-IT1, MIR18A, MIR17, FGF18, ACTL10, EPAS1, MIR221, RNU7-26P,
DIPK1B, CCR10, RDH5, SNORD49B, ARHGAP17, E2F1, SMIM14, AURKB, LINC00963, IGFBP1, JMJD8, GPCPD1, MAP3K5, VCL, LINC02580, LINC01151, GUCA1B, GCSAM, RNU6-638P, NHERF1, SNORD49A, MIR3615, DELEC1, AGBL5-AS1, PLD1,
MIR620, MIR4450, MIR4674, NALT1, RAPGEF5, ACTN1, MIR4316, ANXA2R, ARHGEF12, SRSF3, SELPLG, ZSWIM4, STUB1, HM13, TNIP1, DENND3, MIR6757, RNU6-454P, ACTN1-DT, ZFP36, MIDEAS, LINC01270, NOTCH1, RNU6-758P, MIR17HG,
TMEM14EP, RNU6ATAC18P, RN7SKP198, TUFT1, MIR4530, USP3, LINC02413, FLNB-AS1, FAM43A, MIR7850, CRISPLD2, ITGA7, BLOC1S1, FLAD1, SNORD65, RNU7-14P, RNASE4, ANG, CXCR4, MIR4763, CFLAR-AS1, FTH1, ANXA3, RNASE11, MIR3175,
FOSL1, SYNJ2, MIR4776-1, MMD, RNA5SP429, PLEKHF2, TRIM2, NFKBIE, EXOC3L4, RN7SL398P, MIR193A, MIRLET7B, LINC02090, RNU6ATAC7P, TLCD1, MLLT6, PTPRJ-AS1, IL40, RHBDL1, LINC01847, SLC25A11, LINC00973, IFIT2, EVI2A, C15orf62,
ZNFX1, ZFAS1, RNF167, SNORD12C, SH3BP5, MIR567, BCOR, PDP1, ITGB1-DT, TAB2, MBP, BBOX1-AS1, IRF4, GRB7, AHNAK2, OST4, CD63, DCBLD2, C20orf144, PLEKHG2, SNORD12B, RHOC, LMNB2, MIR4258, SNORD12,
FOSL2, RNU7-156P, VIM, LINC01173, EVI2B, JARID2-AS1, LINC01160, CKS1B, TLCD5, ALPK2, FOXO3, SHC1, WDR24, OCEL1, TMEM107, SCARNA12, KRT13, MIR3161, PLAU, NEK8, LINC01094, TGFB2-OT1, REEP4, MIR6787, LTO1,
SNORA24, RNU6-1324P, DNAJB12, PHLDA2, RNU6-1263P, NEK7, VIM-AS1, CLBA1, SNORD83B, OPHN1, PTPN14, SNORA31, VASN, ISG20L2, STOML1, RHOT2, PML, LINC01968, PSMB3, WWC1, SNHG8, NFE2L2, PLCD3, METTL25B, LINC02397,
FN1, AGPS, PLA1A, P3H2-AS1, ZNRF3-AS1, SIAH2-AS1, SNORD118, MIR7-1, CHST6, SMIM3, OSBPL9, RNU7-169P, MRPL24, PNPLA2, GRAMD2B, ACTN4, CTBP2, MT2A, MIR29B1, RNASEH2A, NAALADL2-AS2, RN7SL466P, MSC-AS1, LDLR, ACBD4,
PDCD1LG2, GLS, MAGI1-IT1, GPX4, CREB3L1, CITED2, JARID2, VEGFC, TMEM170A, COL1A1, CHD2, TUBG2, TBC1D10C, PDGFB, KCNN4, SIPA1L1, CDH1, CCDC26, RN7SL541P, ITGB6, MIR6074, MIR4444-1, HNRNPA3, BACH1, CFL2,
LINC02489, SIAH2, LINC00173, MIR4734, MIR6886, CDCA4, TNFAIP3, LINC00189, ARHGAP26-AS1, LINC00324, SLC16A3, PLOD1, ECE1, RN7SL391P, TGFBI, MIR29A, ANXA5, ARMC7, MIR6782, FAM167A, TENT5B, MIR6716, ATP13A3, TRIM8, SNORD4B,
SNORD83A, RNU4-47P, ITPR1, FOXD1-AS1, TRAM2, ARID5B, NFKBIZ, KCTD14, LINC00880, FLNA, PPP1R14B, TRIM41, ITPR1-DT, FKBP2, MIR4638, RN7SL153P, SNORD42A, B2M, CLDN6, CCDC9, NACC2, P3H2, MIR4725, TPT1-AS1, GCHFR,
TPT1, PATL2, MIR365B, POLR2E, LUCAT1, PRTFDC1, CBX5, HNRNPA1, XXYLT1-AS1, SPRY1, BCYRN1, TNFRSF12A, GSE1, TRAM2-AS1, COL1A2, MIR181C, TIGD5, FOXS1, VAMP2, TRIM7, MAPK11, PCDHGC5, MIR6870, SEMA3C, LINC01614,
ATP1A1, TNFRSF1A, MYC, PLCB3, CLIC1, CCDC85B, SLC20A1, QNG1, PER1, MSH5, RMDN2, MSH5-SAPCD1, MIR181A2HG, ATOH8, TARBP1, HNRNPK, SOX9, BTBD19, VOPP1, MIR181D, AGPAT5, RMI1, TMEM244, TNS2, CCNL1,
EHD4-AS1, MCPH1-AS1, KIF3B, SEMA7A, LINC01556, DUSP12, RNU5E-6P, SNORD4A, PHB2, MIR181A1HG, USE1, PNRC2, ABTB2, SLC47A2, NCS1, MARCKS, SFTPC, NAT9, CDC42SE2, EMG1, TMEM184A, LGI3, IGSF9, CDC42EP2, PLGRKT,
SUPT4H1, ADPRH, SPRYD3, IKZF1, CA12, GLIS2, SLC38A12, LINC01977, RNU5F-1, GPR137, RNU6-1261P, EMD, TNFRSF13B, GAPLINC, GBE1, SNAP25-AS1, CAVIN1, CACNB1, CYTH1, LASP1, RNU2-52P, LAMC1, HMGA2, RDX, NT5DC3,
HMGA1, ETV5-AS1, ACSL1, MTUS1, MIR3148, EEF1D, ANKRD40, THOC6, CASC11, IL15, ZNF22, AFAP1L2, MIEN1, ZNF436, MIR7845, CCDC197, TRIM69, TCF7, LINC00862, ATP13A3-DT, LINC01050, LINC02068, HCFC1R1, KYNU, PPTC7,
MYL12A, MIR1262, SNHG15, AQP5, LY75-CD302, RNA5SP95, ZNF22-AS1, EPCAM, FIBP, LY75, DAW1, ALDH3A1, FOXD1, TTC39C-AS1, MIR6835, WDR90, RPL19, HCG11, SNORA9, DNAJC5B, ZNF436-AS1, RNU6-1101P, PLEK, RNU6-866P, DYNLT4,
LINC02539, CLDN9, PKD1L1-AS1, LINC02412, AP3D1, DOT1L, SSH1, ZBED2, EMP1, ATP1B1, AFAP1, CD2BP2, HNRNPLL, TTC39C, TM4SF20, TUT1, CHD9, KISS1R, CMKLR1, LINC02240, LSG1, SPAG7, AGBL5, MIR5197, CCDC6,
CAPZA2, MBNL1, APOLD1, PADI1, MIR548C, MLLT10, PRMT2IP, LINC02446, FAM174B, CORO1C, SLC7A6, VEGFB, PALMD, KLF7, EMILIN1, LINC01802, SNX5, MGME1, TNK2-AS1, MYL12B, GATA3, GP1BA, LINC01686, DUSP10, TOP1,
STARD13-AS, CEP55, SKIL, CARD19, TSPAN14, SNORD42B, GATA3-AS1, SNORA3B, MIR6829, TOB1, SKIDA1, LNPEP, TOB1-AS1, PTCD2, HSPG2, BMP1, SNORA17A, IRF2, MIR3150BHG, MYO1G, SLC1A5, AP1S1, CASTOR1, IKBKE-AS1, MIR3922,
RNU6-1262P, LINC01271, SPC24, BAIAP2, MRPS27, DPM2, TXK, LINC01634, MIR6738, FSCN2, MIR4736, MREG, EPN1, DNMBP, SNRPD3, CDKN1B, RN7SKP240, LINC01554, UPP1, ANKRD33B-AS1, MIR3150B, NABP1, ATF6, LINC01985, DDAH2,
PKP1, PPM1J, ACTA2-AS1, BAIAP2-DT, GUCD1, HR, SYTL3, MIR5092, LINC02453, TILAM, SLC67A1-AS, PPP1R15B, CALM2, NCOA3, WDR18, VARS1, KLF10, MIR548AC, SCARB1, RNU1-96P, MACC1, ITPKB-IT1, SNORA3A, AQP2, SLC2A2,
CLMB, WWTR1-IT1, RNU7-186P, HSPA8, ABLIM1, ITPRIPL2, VAC14-AS1, MIR4262, RASSF3, LINC01714, CDC6, CBX8, RN7SL846P, IGF2BP3, RNU6-145P, COL16A1, RNU6-20P, IFNGR1, RNU6-1003P, SNAP47-AS1, RN7SL174P, LINC01627, SLC29A1, PXN-AS1, C11orf68,
RPLP0, UTP25, TMEM151B, NREP, RPL23A, LRRN3, FXYD7, STX1A, LGI4, MIR6864, DRAP1, SRP9, MFSD2A, FBXL16, PRKRA, PJVK, RN7SL254P, PTPRJ, ARHGDIB, CBLC, ACTG1, PPP2R1B, SNORD43, MIR155, LPIN2,
AGPAT2, ABCB6, MIR4257, DIPK1A, GABARAP, SFN, ZC3H12C, WFIKKN1, BCL2A1, ZBTB47, CD70, PRCC, ELL2, BEST2, MIR6865, FGR, SNHG7, MCFD2, TSPAN1, TMC6, AQP6, HJV, NCF2, TRDD2, SNORD17,
ASB4, MIR4799, RNU6-491P, RN7SL178P, TMEM245, PADI3, METTL23, MIR142, JMJD6, ZKSCAN3, GPR132, ZBED11, FBXL5, COL18A1, RNU6-1183P, DNAJC4, MBD2, LINC02568, RN7SL297P, RTL10, GNB1L, ATXN10, MAFK, LINC00398, MOXD1,
NR2F6, ROCK2, CDK6, METTL26, TRDD1, DAO, MCRIP2, RNA5SP124, F2R, EFNA4, MIR4728, ZNF775, NRP2, FLNB, AGFG1, POPDC2, KIRREL1-IT1, PLEKHG4, PYGO2, CLEC16A, RNU7-160P, RPL27A, HEG1, PHF23, CD80,
SYS1, LHFPL3-AS2, GAMT, INAFM1, PHLDA3, PIGV, RAB34, CDC37L1-DT, CDC37L1, RN7SL288P, DRAM1, LINC00844, RAI14, KTN1-AS1, ADAM9, ASAP2, MIR4284, F2RL1, TM2D2, COL18A1-AS2, RNU6-1136P, INF2, TVP23A, DEXI, DYNC1H1,
LINC02457, TMEM250, PFKFB3, TACSTD2, JUP, LINC00544, CCM2, PDGFA, U2AF2, DUSP4, RN7SL265P, RECQL5, TMEM72-AS1, ITPKB-AS1, MB21D2, RN7SL39P, NAIF1, SLC25A25, EML4, ATXN7L3, SAP30BP, ADD3, PSMG3-AS1, LINC00243, RNU5D-1,
CTDSP2, LINC01385

Transcription factor: NFIC (nuclear factor I C)
